Hair cells, Ear
Mus musculus, singleCellBase

Papers: Defective Tmprss3-Associated Hair Cell Degeneration in Inner Ear Organoids
Tissue: Ear

Markers, PMID 31204303 (8):
Cabp2, Espn, Kcna10, Myo7a, Otof, Pvalb, Tmc1, Ush1c
